Organism: Mus musculus
Source: miEAA, GO Annotations indirect mature

microRNAs (6):
- mmu-miR-19b-3p
- mmu-miR-30b-5p
- mmu-miR-26a-5p
- mmu-miR-149-5p
- mmu-miR-155-5p
- mmu-miR-181b-5p

microRNA set: somatic diversification of immunoglobulins (GO:0016445)
